Organism: Homo sapiens
Source: Enrichr library Orphanet Augmented 2021
Set type: genes associated with a disease
Resource: http://www.orphadata.org/

Genes (91):
SLAMF1, IL10RA, IGLC3, FCGR3A, CD74, CD300A, ITGAL, IGLC7, PRF1, FGL2, RASAL3, PTPRC, GZMK, BIN2, IL2RG, CD79B, GIMAP5, CD1C, TNFRSF17, AOAH, MNDA, IRF8, IGHM, IGLC2, CD48,
RNASE6, CYBB, IGKC, SASH3, MPEG1, CYTH4, NCF1, FCGR2B, ARHGAP30, CD53, LSP1, GIMAP4, CSF2RB, FGD2, IGHG3, CTSS, WDFY4, PLEK, CCR2, CD2, ALOX5, JCHAIN, LILRB2, SPI1, LILRB1,
GIMAP8, GZMH, NCF4, TAGAP, NAPSB, FGR, JAML, TRBC1, IGHG4, HCK, CD79A, IGHG2, CYTIP, IGHA2, MS4A7, IGLL5, CD86, LY86, PARVG, AC233755, P2RY10, SELL, PTPRCAP, IGHG1, MZB1,
NCF1C, TYROBP, NCF1B, SLAMF6, MS4A1, CD3E, IGHA1, GZMA, TRAC, IGLC1, GIMAP7, LCP2, IGHD, IGHGP, CD52, CIITA

Gene set: Recurrent infections associated with rare immunoglobulin isotypes deficiency ORPHA:183675
